Perrault syndrome 6
Rattus norvegicus, Alliance of Genome Resources disease annotations

A Perrault syndrome that is characterized by sensorineural deafness in both males and females, with females also presenting with ovarian dysgenesis resulting in amenorrhea and infertility and that has material basis in homozygous mutation in the ERAL1 gene on chromosome 17q11.

Identifier: DOID:0080256
Synonyms: PRLTS6
Parent terms: is a Perrault syndrome
Evidence codes: IEA electronic annotation

Associated genes (1):
- Eral1 (Era-like 12S mitochondrial rRNA chaperone 1): implicated via orthology, IEA based on ERAL1 (Hsa)
